Organism: Mus musculus
Source: miEAA, miRTarBase mature

microRNAs (7):
- mmu-miR-185-5p
- mmu-miR-882
- mmu-miR-3473a
- mmu-miR-488-3p
- mmu-miR-743b-3p
- mmu-miR-149-5p
- mmu-miR-743a-3p

microRNA set: Frem2
